Sminthopsis fuliginosa aitkeni: curated Gene Ontology annotations
Source: UniProt-GOA
Evidence codes: ISS sequence or structural similarity

mitochondrial inner membrane (cellular component, GO:0005743)
- MT-CYB (Cytochrome b): located in, ISS
